# estrogen receptor-negative breast cancer

Organism: Rattus norvegicus
Source: Rat Genome Database disease ontology annotations
Evidence codes: ISO sequence orthology

A hormone receptor-negative breast cancer that is characterized by the absence of estrogen receptors.

Genes annotated directly (1):
- Cyb5r3 (cytochrome b5 reductase 3): disease progression, ISO PMID:26351264

Identifier: DOID:0060076
Parent terms: is a hormone receptor-negative breast cancer
